glutamine sensor activity
Schizosaccharomyces pombe, Gene Ontology annotations

Binding to and responding, e.g. by conformational change, to changes in the cellular level of glutamine.

Identifier: GO:0140786
Synonyms: glutamine sensing activity
Parent terms: is a amino acid sensor activity
Aspect: molecular function
Evidence codes: ISO sequence orthology

Genes annotated directly (1):
- pib2 (zf-FYVE type zinc finger protein and glutamine sensor Pib2): enables, ISO (has input glutamine; part of positive regulation of TORC1 signaling)
